PRMT6 (Homo sapiens): relations recorded in MSigDB transcription factor motif sets

PRMT6 has its expression controlled by AR; FOXA2; FOXF2; FOXJ2; FOXM1; FOXO4; MAZ; NKX2-1; REPIN1; SRY; TAL1; TCF12; TCF3; TFAP4.